protein N-acyltransferase activity
Rattus norvegicus, Gene Ontology annotations

Catalysis of the reaction: an acyl-CoA + L-lysyl-[protein] = N6-acyl-L-lysyl-[protein] + CoA + H+.

Identifier: GO:0140186
Synonyms: protein acyltransferase activity
Parent terms: is a acyltransferase activity, transferring groups other than amino-acyl groups; is a catalytic activity, acting on a protein
Child terms with annotated genes: protein N-acetyltransferase activity (54)
Aspect: molecular function
Evidence codes: IEA electronic annotation; ISO sequence orthology

Genes annotated directly (1):
- Kat2a (lysine acetyltransferase 2A): enables, IEA; ISO

Further genes annotated to more specific terms (53):
- Abhd14b (abhydrolase domain containing 14b)
- Atat1 (alpha tubulin acetyltransferase 1)
- Atf2 (activating transcription factor 2)
- Bloc1s1 (biogenesis of lysosomal organelles complex-1, subunit 1)
- Brd1 (bromodomain containing 1)
- Brpf1 (bromodomain and PHD finger containing, 1)
- Brpf3 (bromodomain and PHD finger containing, 3)
- Clock (clock circadian regulator)
- Crebbp (CREB binding lysine acetyltransferase)
- Ep300 (EP300 lysine acetyltransferase)
- Esco1 (establishment of sister chromatid cohesion N-acetyltransferase 1)
- Esco2 (establishment of sister chromatid cohesion N-acetyltransferase 2)
- Gtf2b (general transcription factor IIB)
- Gtf3c4 (general transcription factor IIIC subunit 4)
- Hat1 (histone acetyltransferase 1)
- Ing3 (inhibitor of growth family, member 3)
- Ing4 (inhibitor of growth family, member 4)
- Jade1 (jade family PHD finger 1)
- Jade2 (jade family PHD finger 2)
- Kat14 (lysine acetyltransferase 14)
- Kat2b (lysine acetyltransferase 2B)
- Kat5 (lysine acetyltransferase 5)
- Kat6a (lysine acetyltransferase 6A)
- Kat6b (lysine acetyltransferase 6B)
- Kat7 (lysine acetyltransferase 7)
- Kat8 (lysine acetyltransferase 8)
- Mcm3ap (minichromosome maintenance complex component 3 associated protein)
- Meaf6 (MYST/Esa1-associated factor 6)
- Med24 (mediator complex subunit 24)
- Mettl8 (methyltransferase 8, tRNA N3-cytidine)
- Naa10 (N(alpha)-acetyltransferase 10, NatA catalytic subunit)
- Naa11 (N(alpha)-acetyltransferase 11, NatA catalytic subunit)
- Naa12 (N(alpha)-acetyltransferase 12, NatA catalytic subunit)
- Naa20 (N(alpha)-acetyltransferase 20, NatB catalytic subunit)
- Naa30 (N(alpha)-acetyltransferase 30, NatC catalytic subunit)
- Naa40 (N(alpha)-acetyltransferase 40, NatD catalytic subunit)
- Naa50 (N(alpha)-acetyltransferase 50, NatE catalytic subunit)
- Naa60 (N(alpha)-acetyltransferase 60, NatF catalytic subunit)
- Naa80 (N(alpha)-acetyltransferase 80, NatH catalytic subunit)
- Nat8 (N-acetyltransferase 8)
- Nat8b (N-acetyltransferase 8B)
- Nat8f3 (N-acetyltransferase 8 (GCN5-related) family member 3)
- Nat9 (N-acetyltransferase 9)
- Ncoa1 (nuclear receptor coactivator 1)
- Ncoa3 (nuclear receptor coactivator 3)
- Oga (O-GlcNAcase)
- Phf10 (PHD finger protein 10)
- Tada2a (transcriptional adaptor 2A)
- Taf1 (TATA-box binding protein associated factor 1)
- Taf10 (TATA-box binding protein associated factor 10)
- Taf9 (TATA-box binding protein associated factor 9)
- Txnl4a (thioredoxin-like 4A)
- Usp22 (ubiquitin specific peptidase 22)
